Gene list: ATP-gated ion channel activity (GO:0035381)
Species: Danio rerio
Database: FishEnrichr library GO Molecular Function 2018
Set type: genes annotated to a Gene Ontology molecular function

Genes (10):
- p2rx3a (purinergic receptor P2X, ligand-gated ion channel, 3a)
- nnr (nanor)
- p2rx1 (purinergic receptor P2X, ligand-gated ion channel, 1)
- p2rx5 (purinergic receptor P2X, ligand-gated ion channel, 5)
- p2rx4a (purinergic receptor P2X, ligand-gated ion channel, 4a)
- p2rx3b (purinergic receptor P2X, ligand-gated ion channel, 3b)
- p2rx4b (purinergic receptor P2X, ligand-gated ion channel, 4b)
- p2rx7 (purinergic receptor P2X, ligand-gated ion channel, 7)
- p2rx2 (purinergic receptor P2X, ligand-gated ion channel, 2)
- p2rx8 (purinergic receptor P2X, ligand-gated ion channel, 8)
